Organism: Macaca mulatta
Source: Gene Ontology annotations
Aspect: biological process
Evidence codes: IEA electronic annotation; ISS sequence or structural similarity

Genes annotated directly (2):
- DCAF15 (DDB1 and CUL4 associated factor 15): involved in, IEA
- LEP (leptin): involved in, IEA; ISS

Further genes annotated to more specific terms (16):
AXL, CLEC12A, CLNK, FGR, GAS6, HAVCR2, IL12A, IL12B, IL18, IL23A, MAMU-E, PIBF1, PRDM1, RASGRP1, TYROBP, ZBTB1

GO term: regulation of natural killer cell activation
Any process that modulates the frequency, rate or extent of natural killer cell activation.
Identifier: GO:0032814
Synonyms: regulation of NK cell activation
Parent terms: is a regulation of lymphocyte activation
Regulates: regulates natural killer cell activation
Child terms with annotated genes: negative regulation of natural killer cell activation (6); positive regulation of natural killer cell activation (10); regulation of natural killer cell proliferation (5); regulation of natural killer cell differentiation (5)
